MOLP-8
Homo sapiens, Harmonizome dataset COSMIC Cell Line Gene CNV Profiles

cell line derived from haematopoietic_and_lymphoid_tissue (Cancer Cell Line Encyclopedia)

Set type: cell line
Association: gene-cell line associations by copy number variation of gene across cell lines
Measurement: copy number variation by microarray

Low copy number (20):
IGHE, FAM30A, IGHD, IGHG1, IFNA21, IFNA4, IFNA17, IFNA16, IFNA10, IFNA7, IFNA14, IFNA22P, IFNA5, KLHL9, IFNA6, IFNA13, IFNA2, IFNA8, IFNA1, IFNE
